neurodevelopmental disorder with spasticity, thin corpus callosum, and decreased brain white matter
Xenopus laevis, Alliance of Genome Resources disease annotations

An autosomal recessive intellectual developmental disorder characterized by mild to moderate global developmental delay, mildly to moderately impaired intellectual development, and progressive spasticity of the lower limbs with hyperreflexia that has material basis in homozygous or compound heterozygous mutations in the RPS6KC1 gene on chromosome 1q32.

Identifier: DOID:0070697
Synonyms: NEDSCW
Parent terms: is a autosomal recessive intellectual developmental disorder
Evidence codes: IEA electronic annotation

Associated genes (2):
- rps6kc1.L (ribosomal protein S6 kinase, 52kDa, polypeptide 1 L homeolog): implicated via orthology, IEA based on RPS6KC1 (Hsa)
- rps6kc1.S (ribosomal protein S6 kinase, 52kDa, polypeptide 1 S homeolog): implicated via orthology, IEA based on RPS6KC1 (Hsa)
